# increased protein phosphatase activity during mitosis

Organism: Schizosaccharomyces pombe
Source: PomBase single-locus phenotype annotations

A molecular function phenotype in which the observed rate of a protein phosphatase activity is increased during mitosis.

Genes whose perturbation gives this phenotype (1):
- clp1 (Cdc14 family protein phosphatase Clp1): clp1-3A (amino_acid_mutation, Not assayed or wild type, Enzyme assay data) PMID:16950131

Identifier: FYPO:0004358
Synonyms: increased phosphoprotein phosphatase activity during mitosis; increased protein phosphatase activity during mitotic nuclear division
Parent terms: is a increased protein phosphatase activity
